# metabolic dysfunction-associated steatohepatitis

Organism: Rattus norvegicus
Source: Rat Genome Database disease ontology annotations
Evidence codes: IEP expression pattern; ISO sequence orthology; ISS sequence or structural similarity

A metabolic dysfunction-associated steatotic liver disease characterized by the presence of inflammation with hepatocyte injury such as ballooning, with or without fibrosis.

Genes annotated directly (69):
- Abca1 (ATP binding cassette subfamily A member 1): treatment, ISO PMID:29505790
- Acaca (acetyl-CoA carboxylase alpha): treatment, IEP PMID:28458350
- Acer3 (alkaline ceramidase 3): ISO PMID:31949129 | disease progression, ISO PMID:31949129 | treatment, ISO PMID:31949129
- Acta2 (actin alpha 2, smooth muscle): ISO PMID:28100771
- Adipor2 (adiponectin receptor 2): ISO PMID:19763702 | susceptibility, IEP PMID:20606728 | treatment, IEP PMID:20965162; IEP PMID:30131158; ISO PMID:18666257
- Adra2a (adrenoceptor alpha 2A): ISO PMID:30009772
- Akt1 (AKT serine/threonine kinase 1): treatment, ISO PMID:33865013
- Apoa1 (apolipoprotein A1): treatment, IEP PMID:30187493; ISO PMID:24793484
- Atg12 (autophagy related 12): treatment, IEP PMID:34052187
- Atg5 (autophagy related 5): treatment, IEP PMID:34052187
- Atg7 (autophagy related 7): treatment, IEP PMID:34052187
- Azgp1 (alpha-2-glycoprotein 1, zinc-binding): treatment, IEP PMID:29608898
- Birc3 (baculoviral IAP repeat-containing 3): ISO PMID:29307797
- Bnip3l (BCL2 interacting protein 3 like): treatment, IEP PMID:34052187
- Ccl2 (C-C motif chemokine ligand 2): ISO PMID:24294355; ISO PMID:24429361; ISO PMID:30369082 | susceptibility, IEP PMID:20606728
- Ccl5 (C-C motif chemokine ligand 5): ISO PMID:27639593
- Cd68 (Cd68 molecule): ISO PMID:21635548 | disease progression, IEP PMID:28951310; ISO PMID:24294355 | severity, ISO PMID:31337151
- Chit1 (chitinase 1): treatment, IEP PMID:40510344
- Cldn1 (claudin 1): IEP PMID:31189495
- Col1a1 (collagen type I alpha 1 chain): ameliorates, ISO PMID:28100771 | treatment, IEP PMID:33315911
- Cpt1a (carnitine palmitoyltransferase 1A): treatment, IEP PMID:28458350
- Cxcl10 (C-X-C motif chemokine ligand 10): ISO PMID:25048951 | severity, ISO PMID:25048951
- Cyp27a1 (cytochrome P450, family 27, subfamily a, polypeptide 1): ISO PMID:28774887
- Cyp7a1 (cytochrome P450 family 7 subfamily A member 1): ISO PMID:28774887 | treatment, IEP PMID:30038487
- Gpbar1 (G protein-coupled bile acid receptor 1): treatment, IEP PMID:30038487
- Hspa5 (heat shock protein family A (Hsp70) member 5): disease progression, IEP PMID:28951310
- Htr2b (5-hydroxytryptamine receptor 2B): ISO PMID:33081272
- Icam1 (intercellular adhesion molecule 1): ISO PMID:21635548
- Idh2 (isocitrate dehydrogenase (NADP(+)) 2): ameliorates, ISO PMID:28415887
- Ifng (interferon gamma): ameliorates, ISO PMID:28100771
- Il10 (interleukin 10): ISO PMID:28852433 | treatment, IEP PMID:31861497
- Il1b (interleukin 1 beta): ameliorates, ISO PMID:28100771
- Il6 (interleukin 6): ISO PMID:28852433 | ameliorates, ISO PMID:28100771 | treatment, IEP PMID:31861497
- Irf5 (interferon regulatory factor 5): ISO PMID:27942586
- Jak2 (Janus kinase 2): ameliorates, ISO PMID:28100771
- Krt18 (keratin 18): ISO PMID:19333204; ISS from MouseDO | severity, IEP PMID:24071521; ISO PMID:18995215; ISO PMID:19585618; 2 more
- Lepr (leptin receptor): susceptibility, ISO PMID:23278404
- Mcl1 (MCL1 apoptosis regulator, BCL2 family member): ISO PMID:32015322
- Mir21 (microRNA 21): ISO PMID:26338827 | ameliorates, ISO PMID:26338827
- Mir221 (microRNA 221): disease progression, ISO PMID:22267590 | treatment, ISO PMID:30316865
- Mir222 (microRNA 222): disease progression, ISO PMID:22267590
- Mir223 (microRNA 223): ISO PMID:30964207 | treatment, ISO PMID:31585800
- Mlxipl (MLX interacting protein-like): treatment, IEP PMID:28458350
- Mmp13 (matrix metallopeptidase 13): ISO PMID:24294355
- Mmp9 (matrix metallopeptidase 9): ISO PMID:24294355
- Myd88 (MYD88, innate immune signal transduction adaptor): treatment, ISO PMID:25790822
- Nfe2l2 (NFE2 like bZIP transcription factor 2): treatment, IEP PMID:25385666
- Nfkb1 (nuclear factor kappa B subunit 1): treatment, IEP PMID:30038487
- Nox4 (NADPH oxidase 4): susceptibility, IEP PMID:20606728
- Nr1h4 (nuclear receptor subfamily 1, group H, member 4): ISO PMID:28774887 | treatment, IEP PMID:30038487
- Pck1 (phosphoenolpyruvate carboxykinase 1): treatment, IEP PMID:30038487
- Pdgfrb (platelet derived growth factor receptor beta): treatment, IEP PMID:33315911
- Pink1 (PTEN induced kinase 1): treatment, IEP PMID:34052187
- Prkn (parkin RBR E3 ubiquitin protein ligase): treatment, IEP PMID:34052187
- Ripk3 (receptor-interacting serine-threonine kinase 3): ISO PMID:21425308
- Scd (stearoyl-CoA desaturase): treatment, IEP PMID:28458350
- Serpinf1 (serpin family F member 1): ISO PMID:26121037 | treatment, ISO PMID:28365916
- Smad4 (SMAD family member 4): ISO PMID:29696816
- Sod1 (superoxide dismutase 1): susceptibility, IEP PMID:20606728
- Sod2 (superoxide dismutase 2): susceptibility, IEP PMID:20606728; ISO PMID:24649902
- Srebf1 (sterol regulatory element binding transcription factor 1): treatment, IEP PMID:28458350; IEP PMID:30038487
- Timp1 (TIMP metallopeptidase inhibitor 1): treatment, IEP PMID:33315911
- Tlr2 (toll-like receptor 2): ISO PMID:29482933
- Tlr9 (toll-like receptor 9): disease progression, ISO PMID:24650018
- Tnf (tumor necrosis factor): ISO PMID:28100771 | susceptibility, IEP PMID:20606728
- Txnip (thioredoxin interacting protein): ISO PMID:29482933
- Ubd (ubiquitin like modifier D): ISO PMID:30009772
- Ulk1 (unc-51 like autophagy activating kinase 1): treatment, IEP PMID:34052187
- Vwf (von Willebrand factor): ISO PMID:16176196

Genes annotated directly: ISS from MouseDO (4):
Amfr Kif12 Mc4r Nwd1

Identifier: DOID:0080547
Synonyms: MASH; NASH; non-alcoholic steatohepatitis; nonalcoholic steatohepatitis
Parent terms: is a metabolic dysfunction-associated steatotic liver disease
